synaptobrevin 2-SNAP-25-syntaxin-1a-complexin II complex (GO:0070033)
Homo sapiens, miEAA, GO Annotations indirect mature

microRNAs (3):
- hsa-miR-206
- hsa-let-7e-5p
- hsa-miR-34a-5p
